# SK-MEL-3

Organism: Homo sapiens
Source: Harmonizome dataset Klijn et al., Nat. Biotechnol., 2015 Cell Line Gene Expression Profiles
Set type: cell line
Association: gene-cell line associations by differential expression of gene across cell lines
Measurement: gene expression by RNA-seq

High expression (1004):
UBAP1L, CLN8, ZNF197, CKMT2-AS1, DDB2, IDH3B, HMG20A, DPH3P1, AP5Z1, BTBD1, SASH1, PET117, TBC1D20, MRPL44, GLMP, PLTP, CTSA, PLCG1, ILKAP, TRAK2, SEPTIN7, VPS41, TCFL5, TGFBRAP1, TNFRSF14,
ATP7A, FBXO22, FBXO22-AS1, VPS16, MYO5A, CHCHD3, PANK2, BCAN, AMMECR1L, SKIC8, CYP2U1, TP53INP2, APOLD1, GBA1, PLEKHB2, SLC5A4, LOC729603, FAH, IL17D, TIGAR, GZF1, ASAH1, TMED3, CLCN7, ITPKB, RANBP10,
OSTM1, LINC02693, BIN3, SLC4A2, DLGAP4, SLC35B4, HEXB, ECM1, FAHD2A, ZFYVE16, NANP, BBS5, HELZ, GREB1, GPNMB, ABL2, SLC31A1, NHSL1, SEMA6A, CDS2, KAT14, FARP2, CA14, SLC26A4, YWHAB,
TEAD1, WDR91, FYCO1, CYCS, PHACTR1, HERC2, FLACC1, PROS1, HUS1, KAT2B, KRABD3, KCNJ13, GBA1LP, FNIP2, MCM8, LOC100510710, UNC45A, ITGA7, ESF1, SGSH, IDH3A, RNF144A, MIR3911, LSMEM1, ZNF789,
SLC19A2, MCC, SLC38A7, TACC1, AASS, NRSN2, GPAT4, BEST1, SLC7A5P1, LOC100130357, IGF2R, GK, SSU72, SNORA5C, HYCC1, PLOD3, TANGO2, SNORA71B, EGFL8, CYP27A1, PLSCR1, GAS2L3, ATP6V0C, SLC25A13, STXBP1,
TBC1D16, TPCN2, MRPL35, CRTAP, ZCCHC9, FAXDC2, SLC11A2, LOC100130157, LOC100505564, RTF2, GPR19, MBP, ZMYND8, ATP6V0A1, TMPRSS5, ZNF133, ADAMTS7, XRN2, MALSU1, POMZP3, KLHL7, SHC4, CERT1, ZSCAN25, MGME1,
PARVB, FKBP14, WDFY1, CIT, TBC1D2B, ZNF354B, IRS2, HEXA-AS1, TTL, CAPN3, RFTN2, WDR73, SDCBP, CCDC43, POLR3F, KBTBD2, ATP6V1B2, SNORA5A, RN7SK, SCARB1, B4GALT7, CKMT2, AP5S1, RNU2-2, RNU2-1,
ACP5, ARFGEF2, DSN1, ATM, PSMA7, TBC1D7, LOC401320, MIR1178, FASTKD4, TRIB2, TIMM10B, ABHD10, LINS1, DDX56, RINT1, FBXW11, CTSK, RAB24, SMIM30, GCNT7, HEXA, DYNC1LI2, ELMO2, MICAL1, FASTKD5,
MGAT1, SMG1P2, VPS11, ZNF749, ATP6V0E2-AS1, MLANA, STRADB, GALNT2, SLC37A3, ZNF343, PARVA, SETDB2, ENTPD6, ZNF106, CANX, SPRED1, MITF, GGT7, ANXA5, RAB38, NOD1, HHAT, DHX35, RENBP, IFT172,
NR4A2, GSS, UAP1L1, NELFCD, PPT2-EGFL8, TDRD7, SLC1A4, ZFYVE26, FMN1, ZNF12, SNORA5B, MGC27345, HADHA, RPPH1, PRKCD, NR4A3, MIR590, SCAND2P, CHCHD2, ACSS1, LOC728024, PLXNB3, CTNNBL1, PRR7, SNORA71A,
RAB1A, STARD3NL, PLXNC1, CEMP1, HMGXB3, DSTYK, HES6, MORF4L1, MDH2, SEC14L1P1, CDK2, FASTK, PRR7-AS1, LOC100133091, SNX32, DLD, HSF4, TSPAN10, MCF2L, RP9, SNORA23, VAT1, FAHD2CP, MYO10, PSMC2,
SGK1, ZMAT3, LONRF1, KLHL41, PDCD7, ATP6V1F, C1orf216, ATOX1, EME1, DYNC2I1, ETS1, ARFGAP1, CABLES1, RMRP, MYH10, ATOH8, TAMALIN, CFAP61, SNORD63, INPP4B, ABHD12, ATP6V1C1, TOMM7, APMAP, SCARNA2,
UBLCP1, TCEAL8, SLC24A5, SMS, LYST, PTTG1, RAB7A, TANC1, SNORD17, SLCO3A1, NDUFAF5, DNAAF9, FKBP9, ZBED8, AMDHD2, TTYH3, ACOT8, ZNF596, PMEL, AEBP1, CNP, CC2D2A, CCDC88A, WDR81, FKBP15,
AAR2, GPM6B, CDK5, MCOLN1, CBX4, SNX8, AFAP1L1, NAV2, RPS27L, ERGIC3, IREB2, LOC100506473, TMEM140, MTMR10, FITM2, KLHL21, LOC100506124, USP36, VMA12, FKBP7, TEX264, RPE, MIMS2, LOC100505951, MAPRE1,
TRIM3, GNPTAB, HPS4, MAP3K3, SIRPA, ST3GAL4, SLC66A1, SNORD56, RNF114, BCAP29, FAF2, POLR1A, NPL, NUDT1, CD63, IFFO1, ZNF697, SNORD57, PTPN1, NUDCD3, NARS2, SNORA60, CHCHD6, DVL2, PINX1,
ENO4, ALMS1P1, SNORD1A, RALY, MGAT5B, RDH12, PSPC1, RGS12, AGAP3, PAG1, NAGPA-AS1, GSTO1, EXOSC10, NUP42, OPN1SW, IFRD1, RAP1GAP, ACSL3, PLEKHH2, SRA1, RNF145, SCARNA10, TMEM192, PNPLA3, PHTF2,
RAB27A, TP53TG5, ARHGEF11, HNRNPAB, GPR161, CHPF, ZNHIT1, TMEM201, MOCOS, QPRT, ARNT2, DIDO1, LRRIQ3, GMPR, CTSF, COMMD9, DDX27, PCYT2, PRMT7, SLC49A4, NEURL2, MKKS, TGDS, MAFG, SLC25A30,
PCTP, MAML1, LINC00265, GPR137B, OSBPL1A, RNF130, NHSL1-AS1, HERC2P9, MTURN, ZC3H7A, USP32, RPN2, CDK5RAP1, ARPC1A, RNF25, MESD, TMX4, PRKD3, MAP3K11, RAB3IL1, SLC23A2, FAM217B, AK1, MERTK, PLEKHA5,
SRGAP2B, ZNF571-AS1, HERC1, DEXI, SNORA53, SNORD110, ATP6V0E1, NOP56, DNAJC30, TRPC4AP, PKD1L1, CD81, BBS4, FAM167B, CBX8, MIR658, TPP1, MTG2, CREB5, ALKBH4, SRRM3, SNORD96A, OPHN1, RBM28, SFXN1,
SPNS1, PTPRA, FAM229B, KRIT1, DCPS, TEX261, POLR3G, TRMT6, PBRM1, HIBADH, HTR2B, FIS1, CPQ, CALU, DUSP3, DAB2, MRPS7, CHD6, SCPEP1, LOC202181, ZNF876P, UCKL1-AS1, IFT81, AEN, FBXL4,
CTNNB1, GLA, DUSP19, ATP1A1-AS1, POLR1F, UFSP1, CLINT1, COXFA4, YKT6, PSEN2, RNF24, LONP2, TOLLIP, SLC43A3, FASTKD2, SS18L1, ANKRD54, LOC653739, UQCC5, PSMG3, SUSD5, MBTPS2, NAGPA, TMEM60, LOC493754,
TIMP2, MINDY3, TNFRSF10B, MCAM, RP9P, LOC646214, CLDN20, DIS3L2, UBE3C, SNX21, SNORD97, FKBP1A, MRPS11, SLC39A6, ABCB8, CBY3, UBE3A, TTC1, NHEJ1, YWHAG, N4BP2L2-IT2, TMEM120A, DCTN1, KIAA1191, PIR-FIGF,
MRPS5, BRAT1, YTHDF1, PIR, RRN3P3, CCDC81, EI24, KIF3A, TMC2, ATP6V0E2, TRAPPC14, TAS2R19, UBE2O, TMED4, ZC3HAV1L, MAFF, PRKCE, BNIP2, TECPR2, LDLRAD3, CNPPD1, MRPL46, ZKSCAN5, CST3, ZNF638-IT1,
M6PR, CHPF2, UCK1, PCDHB9, SEMA4C, CATSPERE, ANKRD39, LOC100335030, LRGUK, VPS50, NOAZFP, YY2, DHX33, TP53RK, NIPSNAP2, UQCC1, PHPT1, BACE2, ATP6V0D1, LOC652276, CYB561A3, NSFL1C, SNORD19B, AUP1, SUMF2,
TANGO6, YAE1, RNASEH1, PTRH2, STOM, TIMM22, ZSWIM1, ABCD1, FOXO3B, SIMC1, MIR3176, SOAT1, ENDOD1, KANSL3, IL1RAP, PIP4P2, MED15, OSGEPL1, MAPDA, SNORA71C, NFATC2, KLHL12, SUPT6H, CLASP1, GPR146,
MREG, SORT1, TRIP6, SAP130, UBOX5-AS1, LSM11, PDE6G, UBL3, EFCAB10, NEDD9, RIPOR1, CYTH3, IGDCC4, PHB1, MRNIP, NRP2, WASH7P, TBL2, SFPQ, LINC00652, ZNF337, PHF20, METTL23, POFUT1, SCARNA16,
NAPEPLD, ALAD, CERS1, HADHB, BDH2, SBDS, MIR4723, SLC25A25, ARMC9, LAMP2, TM9SF4, TMEM230, CRTC3, HYKK, TRAK1, SLC26A6, PIKFYVE, ZNF439, UNK, RRP7A, PSMG3-AS1, LPIN3, ATP5MF, NORAD, NCS1,
WDPCP, COL9A3, ZC3HC1, NCOA5, LOC257396, ABCF2, NAPA, BCL2A1, CCNJL, CDC25B, MRPL32, ADRM1, MLXIP, KDELR2, SAMM50, ARHGDIA, MIR671, PFKM, DDOST, NCAPG2, ZNF326, GNPTG, AP3M2, NPLOC4, TASP1,
B3GLCT, TYRO3, PMP22, REV3L, SNORD1C, FLYWCH1, IFT56, DNAPTP3, PIGT, TMEM168, MIR4435-2HG, RBM19, SERHL, LRCH1, TLNRD1, JAZF1, UCKL1, AMZ2P1, PLEKHO2, CHMP1B, VPS18, BTNL9, MIR1182, AP1S2, FKBP11,
SERINC3, BFAR, MC1R, USP48, SNORD119, RBMXL1, CYREN, DYNLRB1, ZNF394, SNORD94, ABCB6, SLCO4A1-AS1, GSTK1, UMAD1, PRELID1, ATP5MF-PTCD1, GPR180, TFAP2A, ADAM11, PSMA4, FNTB, CNDP2, SNX30, PLEKHA8, NR4A1,
CUL1, ATP1A1, SORBS1, NNAT, CC2D1B, PIGU, PYGB, RALGAPB, SCAND1, FAM89A, IKBIP, COG5, DDRGK1, MOCS3, MTHFR, LOC728715, ZNF514, SIK2, FIGNL1, TMEM240, DLL3, AVL9, RCAN1, DPP7, SNX25,
MAP1LC3A, NPM1, WHRN, GNAS, ATRN, ZNF853, LOC644794, UBOX5, SPAG9, LOC100506458, COPRS, GDF1, TEKTIP1, CCT6A, SMAD9, GNPDA1, NFE2L2, FAM133B, ATP5F1E, TIGD6, ITGB8, RPRD1B, OTUD7B, ANKRD36BP1, WHAMM,
CABLES2, LOC100129550, ACSL1, TRIM41, SCARNA15, TXLNA, TRIM52, CTNS, GAL3ST4, PEAK1, PPM1F, TTYH2, RAB5C, STX7, CLCN3, FMC1, CDHR2, NEU3, ITPA, PCDHB10, MIR647, BZW2, LINC00482, ACHE, TMCC2,
C20orf96, RSAD1, LOC100505870, ZNF702P, IGSF8, LOC100506014, TFPT, FAHD2B, VAPB, PDE8A, SLC37A2, RARS1, PAXIP1-AS2, TTI1, KITLG, PYCARD, SLC26A5, ZNF850, HDLBP, TMEM138, CBX3, STARD7, CLDN12, RMDN2, LUZP6,
MTPN, LBX2-AS1, PELI2, HPS5, BUD23, ZKSCAN1, MTOR, C11orf24, ZC3H12C, FAM168B, NOM1, SRGAP2, HSPA6, SNHG11, ARMCX3-AS1, KCTD7, LOC100270804, IFI16, DET1, LOC646762, SCARNA12, SQSTM1, TMC6, DDX41, ATP5MC3,
MRPL27, COPS6, PACSIN2, P4HB, AHCY, IAH1, GIGYF2, PPT2, DPM1, MAP7D2, NSUN5P2, FABP3, SNRPB2, CNPY4, NEB, PARP3, ZNF746, SGSM3, SLC25A27, PYCARD-AS1, TSC22D4, DNAAF10, NSUN5, CCDC137, PREPL,
GLUD2, MIR4658, MRPL53, NCKAP5L, SPATA25, GSDME, H1-4, DMXL1, GCC1, IMPDH1, MDH1, ZC3H13, HSPBAP1, ANKRD9, FBXO7, MIR1914, IWS1, RBAK-RBAKDN, MT-CO2, MAN2A2, NAPA-AS1, FLJ37201, NPIPB5, LYSET, CPEB4,
FCMR, SMPD2, MRPS26, C8orf58, TTF2, ETV5, C5orf22, ESYT2, LOC100286925, IGF1R, C21orf91, MBLAC2, ARMCX6, DIP2B, MICOS10-NBL1, SLU7, LOC100130428, CCDC171, KANSL1L, CITED1, NAGK, VPS37B, TTLL4, LNPK, C15orf40,
TBCEL, ABCG5, CREM, MDH1B, SEPTIN4, NCK2, SCARB2, RBMS1, TAF6, RFC2, LMAN2, ARMCX3, PTCD3, SRXN1, EPS15, TTC23, SLC6A8, USP54, NPB, RBM48, ZNF2, APLP1, TIMM50, SDHB, LGALS3,
NSUN5P1, LRRN4CL, BRI3, TACO1, PCMT1, CREBRF, PHF7, RNF125, HNRNPH1, MT-ND6, NT5DC3, TSLIG3A, TMEM177, RBL1, ARHGAP5-AS1, TMEM214, DCAF13P3, TAX1BP1, UTP20, CLCN5, TMED9, CDC16, WBP2, NBL1, CROCC,
ANKRD40, RAC1, SNORA73B

Low expression (585):
AMZ2, PRKAR1A, ARSG, ENOX2, ZCCHC7, PNP, VTI1A, LDLR, ZRANB3, JPX, PSME3IP1, ZEB1-AS1, UBAP1, MCU, TOR3A, C17orf75, CFDP1, TMSB4X, SAMHD1, C1RL-AS1, MAN2B2, LINC00674, LHPP, TIAL1, TLDC2,
ARRDC3-AS1, AKR1A1, STBD1, SLC38A1, BTRC, VAC14, SIPA1L3, ZBTB32, MARCHF5, PSMD7, GMDS-DT, PRDX1, TBC1D22A, LOC100506538, DDX50, C2, HEATR1, FBXL20, LOC113230, CLSTN3, ANAPC16, SLC9B2, DENND1A, ADK, CMIP,
ANXA7, ACOT11, ATMIN, TRAPPC9, CCNY, NBDY, OXTR, SPIDR, FAM151A, TOB2P1, SLC9A7, MGST2, TDP2, HDHD3, DNAH5, CCDC6, XKR8, ZNF33A, INPP5J, MBTPS1, KLLN, TLCD3B, ZRANB1, MRPL43, MEF2B,
UBE2D1, PPA1, EEF1AKMT2, VDAC2, MACROD1, DCAF12, COX7A1, RTN3, TLK1, LINC02901, FOXO6, ECHDC2, CFAP45, FAM47E-STBD1, SPATA33, TUBGCP2, CALHM2, SIRT1, ISCA2, IDE, NT5C2, MAPK8, MIR4263, PACS2, PRKCI,
GOLM2, RSPRY1, VWA7, TMEM242, TTC7A, ZFAND4, SUPT3H, UGP2, R3HDM2, FTO, SHOC2, SLC6A9, S100A3, EXD3, BTBD8, LOC730257, HMGN4, UBQLN2, GMDS, USP10, TMEM150C, ZNF251, SLIT1, ZSCAN5B, CCDC7,
HNRNPD, TM9SF3, ECPAS, CHMP1A, EDF1, FAM204A, TRIM8, TGM1, AMPD3, CSTPP1, LCOR, SH3GLB2, GTF2H4, ZBTB12, EBLN3P, PIH1D1, RFFL, WAPL, SLC16A13, PSENEN, SLC25A38, SMU1, CAMK2G, SCFD1, BCCIP,
UPF2, ARL3, GDI2, PITX1, POLL, RBM8A, TMC4, OCLN, C16orf46, LRRC27, EEFSEC, PHGDH, C1RL, NONO, WWOX, ZNRF1, SRPK1, PPP3CB, ELP4, SP6, ALDH5A1, CLIC2, PDZD8, PFKFB1, ZNF48,
FBXL17, GALNT6, MYLK4, SMC3, SEPHS1, TBC1D12, P4HTM, OCIAD2, NUDT21, SPRY1, OVOL3, LMTK3, TMEM170A, OPLAH, CLU, SNX6, CWF19L1, AP1G1, KAT6B, RPP38, TATDN1, CLCN4, ATP11C, AKNA, PRR4,
DSG2, BUB3, SLC25A10, BBS1, PIK3IP1, TSTD3P, S100A5, TUBA4A, EXOSC6, TNXB, ADPRHL1, CHCHD1, MIR2277, SLC12A8, STN1, MLH3, ZNF687, PDE6D, TBC1D3, ZNF420, SYMPK, AMFR, ARHGAP27, TEDC1, TIMM23,
LPAR2, GPR68, HEBP2, VPS9D1, MAP3K5, QRICH2, ARF6, UBXN2B, MID1, YY1, HIF1AN, SCAMP1, ALDH18A1, KCNJ14, ABRAXAS2, CD2AP, ARB2A, GOLPH3, TUBA8, MBD5, SIPA1L1, TOR1A, CCDC186, SPTLC2, SHB,
PROB1, LOC100133315, YDJC, TSPYL1, RPS6KA3, ADCY10, ELF4, KARS1, VEZT, MBNL3, KTN1, BEND3P3, MIA2, CACUL1, ELAPOR1, BCAT2, LYRM1, KRT18, CORIN, RNF38, SF3B3, TRIM59, SUSD1, PRRG2, RBM17,
NFE2, SERPINB1, HNRNPF, KDM4B, STAU2, MRPS6, RPH3AL, HNRNPC, GLG1, DLG5-AS1, ZXDB, AQP3, CUL2, HSBP1L1, DCAF10, DNAAF2, CCDC125, CDRT4, CCDC74A, ZBTB22, KDM4C, ZER1, IDNK, NCF2, SIAH2,
FLJ32255, PTPRE, CD72, LARP4B, RNF139, SHLD2, PTBP3, NR1H3, MFNG, RPL13, RBMX, FAF1, APEX2, ORC3, LOC285819, TMEM25, KLC2, BICRAL, B9D2, SCART1, ITGA10, PHF11, PPP1R13L, LOC100506499, ARL13A,
IRF3, FBXO21, MYOM1, PCGF6, LAMP3, INE2, CEBPG, MEX3C, RGS5, PXMP2, JMJD1C, SLC5A10, PODXL, VAC14-AS1, PEMT, SET, TMEM38A, EXPH5, RASGRP4, IRAK1BP1, CAVIN1, TESK1, BLTP3B, HGD, SRF,
MCMBP, ALPK3, HCP5, UBE2D2, ARL5B, LMOD1, INAVA, LARGE2, ORC2, EZR, CCDC85C, DNAJC9, SLC2A1, LOC100506411, ZNF511, DRD4, PRH1, EPC1, ZNF653, LINC01140, CCAR1, BMAL2, MPL, TNFRSF10A-DT, SQOR,
TM4SF19-DYNLT2B, FBXW4, SLC25A39, HACD2, RPL10A, HUWE1, UCN, HDGF, VEGFA, PAIP1, RAPGEFL1, DEDD, WAC, ARHGAP35, UBR2, PLAA, PPP2R2D, TNFAIP2, YME1L1, COA8, ACBD7, USP38, SCAI, LOC100129781, DNAJB12,
GPLD1, VPS26A, RFWD3, CATSPERG, ADCY4, PHF8, GUCA1B, CATSPER3, GABARAPL2, B4GALT1, SGPL1, ZBTB5, KIF11, DGKE, RESF1, TRIM39-RPP21, ASPRV1, SCAF11, ITPR3, KDM5C, OTULINL, ACSF3, ALDH2, HAUS4, PRICKLE3,
TPD52L1, CDHR5, SCRN1, DPF2, CFAP70, SLK, ATXN7L3, FKBP3, CTPS2, SIN3A, HECTD1, CUTALP, PAWR, LOC642441, RPS24, RSRC1, ZDHHC12, SACK1G, ASMTL-AS1, PTAFR, TMEM238, RAB3IP, TRERF1, SPINT2, GSE1,
MFSD8, LOC100505549, PKN3, TBCC, ATP6V1E2, IL20RB, DNASE1L2, CBX5, ZEB1, CENPV, SSPN, MKRN2OS, SLC20A2, CMTR2, ME1, SMCR8, CSTF3, CDCP1, UBE2R2, FZD6, CAMKMT, TRIM16L, SERTAD3, ARRDC1, WBP1L,
SYT12, DHRS3, OSBPL10, ATP1B1, HNRNPDL, G2E3, COMTD1, SPATA24, ZSWIM9, TERT, HRH1, FBXL15, MICU1, PTPN2, ARPC5, NUMB, AKIRIN2, SEPTIN11, PRR5L, TMEM254, SUFU, PTPN4, CRHR1, WDR18, ZBTB7B,
LOC100288637, PCP2, MGST1, ZNF41, WTAP, TMEM144, RUFY2, RAD51L3-RFFL, TIMM17B, GLRX3, PDSS2, DNA2, LOC100128130, ACO1, ASCC1, MCTS2, VAMP8, ASMTL, SUPV3L1, GHITM, SAMD1, C10orf55, GOT1, TNFSF10, PAX6,
AP1G2, R3HDM1, ATF6B, VAV2, CEP89, MIER1, MTHFSD, STC2, PSEN1, PPP6C, PPP3CA, RAP2C, MNAT1, DDX19A, LOC401127, GPBP1L1, PLAGL1, TVP23C-CDRT4, SH2D4A, SLC12A6, ZFP1, GJD3, CBY1, ZNF148, RAB25,
TAGLN, REM2, NME7, HAUS2, APBB2, ANK1, ACTR1B, NUTM2A-AS1, MAP3K4, SAXO4, TSC22D1-AS1, S100A4, UBAP2, VIPR1, CIMIP2B, AUH, GRIN2D, DENND4C, PRR29, HPS6, PKP4, ACTRT3, RPL7L1, TBL1XR1, AP3M1,
MIR2110, RPL22L1, PHLPP2, ASS1, ZNF296, CDC42BPG, NODAL, ODC1, ZNF524, UCP3
